# lactosylceramide alpha-2,3-sialyltransferase activity

Organism: Mus musculus
Source: Gene Ontology annotations
Aspect: molecular function
Evidence codes: IBA biological aspect of ancestor; IEA electronic annotation; ISO sequence orthology; ISS sequence or structural similarity

Catalysis of the reaction: cytolipin-H + CMP-N-acetylneuraminate = alpha-N-acetylneuraminyl-2,3-beta-D-galactosyl-1,4-beta-D-glucosylceramide + CMP. Alpha-N-acetylneuraminyl-2,3-beta-D-galactosyl-1,4-beta-D-glucosylceramide is also known as GM3.

Genes annotated directly (1):
- St3gal5 (ST3 beta-galactoside alpha-2,3-sialyltransferase 5): enables, IEA; ISS; IBA; ISO

Identifier: GO:0047291
Parent terms: is a sialyltransferase activity
